GO term: fibroblast growth factor receptor signaling pathway involved in positive regulation of cell proliferation in bone marrow
Species: Rattus norvegicus
Database: Gene Ontology annotations
Description: The series of molecular signals generated as a consequence of a fibroblast growth factor receptor binding to one of its physiological ligands, which activates or increases the frequency, rate or extent of cell proliferation in the bone marrow.
Identifier: GO:0035604
Synonyms: FGF receptor signaling pathway involved in positive regulation of cell proliferation in bone marrow; FGFR signaling pathway involved in positive regulation of cell proliferation in bone marrow; fibroblast growth factor receptor signalling pathway involved in positive regulation of cell proliferation in bone marrow
Parent terms: is a fibroblast growth factor receptor signaling pathway; part of positive regulation of cell proliferation in bone marrow
Aspect: biological process
Evidence codes: ISO sequence orthology

Genes annotated directly (1):
- Fgfr2 (fibroblast growth factor receptor 2): involved in, ISO
